Organism: Homo sapiens
Source: Human Phenotype Ontology gene annotations

Genes with this phenotype in their diseases (5):
- GUK1 (guanylate kinase 1): mitochondrial DNA depletion syndrome-21 (OMIM:621071, 1/4)
- PIK3CA (phosphatidylinositol-4,5-bisphosphate 3-kinase catalytic subunit alpha): Congenital infiltrating lipomatosis of the face (ORPHA:583097, frequent)
- ATP2A2 (ATPase sarcoplasmic/endoplasmic reticulum Ca2+ transporting 2): Darier disease (OMIM:124200)
- HLA-DRB1 (major histocompatibility complex, class II, DR beta 1): Sarcoidosis (ORPHA:797, occasional)
- BTNL2 (butyrophilin like 2): Sarcoidosis (ORPHA:797, occasional)

Phenotype: Enlargement of parotid gland
Increased size of the parotid gland.
Identifier: HP:0011801
Synonyms: Hyperplasia of parotid gland; Increased size of parotid gland
Parent terms: is a Abnormal parotid gland morphology
